Organism: Rattus norvegicus
Source: miEAA, miRWalk GO mature

microRNAs (1):
- rno-miR-1-3p

microRNA set: GO0002027 regulation of heart rate
